minichromosome maintenance 2-7 complex
Homo sapiens, HGNC gene groups

The eukaryotic minichromosome maintenance 2-7 complex is the core of the inactive MCM replication licensing complex and the catalytic core of the Cdc45-MCM-GINS replicative helicase. References: PMID:30369561, PMID:29357059, PMID:29357053.

Identifier: HGNC group 1998
Parent terms: subgroup of CMG helicase complex

Members (6):
MCM2, MCM3, MCM4, MCM5, MCM6, MCM7
